positive regulation of glucose catabolic process to lactate via pyruvate
Mus musculus, Gene Ontology annotations

Any process that activates or increases the frequency, rate or extent of glucose catabolic process to lactate via pyruvate.

Identifier: GO:1904025
Synonyms: positive regulation of glucose fermentation to lactate via pyruvate; positive regulation of homofermentation; positive regulation of homofermentative lactate fermentation; positive regulation of homofermentative pathway; positive regulation of homolactate fermentation; positive regulation of homolactic fermentation
Parent terms: is a positive regulation of catabolic process; is a positive regulation of small molecule metabolic process; is a regulation of glucose catabolic process to lactate via pyruvate
Regulates: positively regulates pyruvate fermentation to lactate
Aspect: biological process
Evidence codes: IMP mutant phenotype

Genes annotated directly (1):
- Actn3 (actinin alpha 3): involved in, IMP (happens during transition between fast and slow fiber) PMID:17828264
